EGR3 (early growth response 3)
Homo sapiens, ChEA3 tissue library, lung

Content: genes co-expressed with the factor in samples of this tissue

Co-expressed genes (300):
FOSB, EGR2, BTG2, KLF4, TRIB1, ETS2, NR4A1, EGR1, NR4A3, ATF3, KDM6B, TP53INP2, PHYHIP, HBEGF, SLC25A25, CSRNP1, ZFP36, JUNB, HCAR2, MCL1, SOCS3, SPOCK3, OPRPN, BCL6, NFKBIZ,
SLC6A1, DDX3Y, FOSL2, ERRFI1, SGK1, PPP1R15A, SRF, NPPC, NGFR, FOS, SIRT1, JUN, TMEM88, PELI1, PPP1R15B, PRB3, CSF2RB, ZSWIM6, ZFP36L1, KRT17P1, RTL5, TOB2, MXD1, C6orf58, NR4A2,
CYB5D1, FAM53C, IL6R, ADAMTS1, GEM, NCOA7, PRB4, JOSD1, PRB1, KLHL15, HCAR3, SUSD6, CSF3R, PTPRE, KLF9, SIK1, RGS2, IQCN, NXF1, KLF10, IL33, SLC19A2, TLE3, CLEC7A, RNF39,
NFAM1, KRT17, RASSF2, FGL2, ITPKC, ZC3H12A, SEMA4A, CDH23, HLF, RNF19B, MNDA, C5AR1, RHOB, PER1, WAS, CTD-2105E13.6, LONRF1, IQSEC1, NAMPT, FCGR2C, OR52K3P, ITGAX, ETV3, ADAMTSL4, BHLHE40,
IL1R1, GAS7, RP11-779O18.2, MAFB, LIMK2, SKI, CPXM2, ARL5B, DLL1, ZFAND5, MYBPC3, OSM, NDEL1, TBC1D9, CCN1, UBL3, DYSF, FCGR3B, MUC7, SELENOP, MYADM, CBX7, PIGA, MPEG1, IL4R,
RP1-229K20.5, PTGS2, LILRB2, TRPV4, ARAP1, STAT6, DDX3X, MMP25, MIDN, PODN, KRT17P2, APBB3, IVNS1ABP, VNN2, CD34, FMNL1, RIPK1, ECM2, NFKBID, OTUD1, ANOS1, WNT4, ARAP3, ZBTB21, GLT1D1,
CXCR1, CXCL8, SMR3A, MEGF6, APOLD1, C7, KRT15, FBLN1, DLK2, AC254995.1, PHACTR1, B3GNT5, PLK3, NFKB2, CHSY1, CXCR2, GABARAPL1, MGP, DIPK2A, NCF2, SPI1, TPPP, GLUL, CD93, TNXB,
GABBR1, SERPINB8, CH25H, SERTAD1, AQP9, ID4, JMJD7-PLA2G4B, GATA6, TLR4, RPL9P33, CH507-42P11.8, FAM107A, CDC42EP4, C3, KLF5, MTCYBP23, PFKFB3, RUBCNL, ARRB2, C9orf72, PER2, MICOS10-NBL1, C11orf96, SERPINF1, KRTAP3-1,
NTN1, ICAM4, PROK2, PLXNA2, ITGAM, FOXO4, SLC15A2, ARHGEF5, EFNB2, CYYR1, NEDD9, BMP2, CYBRD1, PHOSPHO1, ABCA8, ZMYND15, ABI3BP, NFATC1, ZMAT1, LRIG1, CEBPD, DUSP1, RYBP, TNS1, NCKAP5L,
BCAM, TNFRSF10C, GAB2, MIDEAS, SHANK3, SLC25A44, PLXNC1, YTHDC1, WSB1, ZNF331, SRSF5, IFITM10, RP11-949J7.8, RGL1, ZNF10, SYNPO, APOBR, RP11-925D8.3, MAP3K8, KLKB1, SAT1, ERG, IFRD1, CX3CL1, PLCB2,
P2RY14, ADCY4, RP11-398A8.1, TREML4, THBD, LTBP4, RP11-321E2.5, ITM2B, TLNRD1, AOX1, SCN4B, NIPAL2, MYO15B, ANKRD6, LDLR, PDPN, MEF2A, CHRDL1, RP5-1052I5.2, TNS2, RPS18P1, SPARCL1, ATXN7, MYO1F, C17orf107,
TULP2, STEAP4, SMOC2, DNAAF9, MTND5P32, SFRP2, LMTK1, HLX, SLIT3, HIPK3, AC008984.7, EMP1, MGAM, EZR, CTSO, NOTCH1, SLC6A6, WDR91, RALGDS, SGMS2, CYP26A1, PRELP, CD302, CXCL12, N4BP1
